# determination of left/right asymmetry in lateral mesoderm

Organism: Mus musculus
Source: Gene Ontology annotations
Aspect: biological process
Evidence codes: IEA electronic annotation; IMP mutant phenotype; ISO sequence orthology

The establishment of the lateral mesoderm with respect to the left and right halves.

Genes annotated directly (6):
- Nodal (nodal growth differentiation factor): involved in, IMP PMID:17507406
- Shh (sonic hedgehog signaling molecule): involved in, IMP PMID:11517919
- Smad2 (SMAD family member 2): involved in, IEA; ISO
- Dand5 (DAN domain family member 5, BMP antagonist): involved in, IMP PMID:15466485
- Smo (smoothened, frizzled class receptor): involved in, IMP PMID:11517919
- Cited2 (Cbp/p300-interacting transactivator, with Glu/Asp-rich carboxy-terminal domain, 2): involved in, IMP PMID:15475956

Identifier: GO:0003140
Parent terms: is a determination of left/right symmetry; part of lateral mesoderm development
